Organism: Homo sapiens
Source: Enrichr library lncHUB lncRNA Co-Expression
Set type: genes whose expression correlates most with the named gene across public RNA-seq samples
Resource: https://amp.pharm.mssm.edu/lnchub/

Genes (100):
- ADGRE2 (adhesion G protein-coupled receptor E2)
- AGO4 (argonaute RISC component 4)
- APAF1 (apoptotic peptidase activating factor 1)
- ARID1B (AT-rich interaction domain 1B)
- ARL17A (ARF like GTPase 17A)
- ARL17B (ARF like GTPase 17B)
- ARMH1 (armadillo like helical domain containing 1)
- ARRDC5 (arrestin domain containing 5)
- ATAD5 (ATPase family AAA domain containing 5)
- ATG16L2 (autophagy related 16 like 2)
- ATP6V0A2 (ATPase H+ transporting V0 subunit a2)
- ATP8B4 (ATPase phospholipid transporting 8B4 (putative))
- BIN2 (bridging integrator 2)
- BTBD18 (BTB domain containing 18)
- C11orf21 (chromosome 11 open reading frame 21)
- C16orf54 (chromosome 16 open reading frame 54)
- CARD8 (caspase recruitment domain family member 8)
- CASP2 (caspase 2)
- CCDC200 (coiled-coil domain containing 200)
- CCDC62 (coiled-coil domain containing 62)
- CD33 (CD33 molecule)
- CDK6 (cyclin dependent kinase 6)
- CNTRL (centriolin)
- CSF3R (colony stimulating factor 3 receptor)
- DNAH1 (dynein axonemal heavy chain 1)
- DOCK2 (dedicator of cytokinesis 2)
- DOCK8 (dedicator of cytokinesis 8)
- EBLN2 (endogenous Bornavirus like nucleoprotein 2)
- ETV6 (ETS variant transcription factor 6)
- FAM186B (family with sequence similarity 186 member B)
- FLT3 (fms related receptor tyrosine kinase 3)
- GAB3 (GRB2 associated binding protein 3)
- GAPT (GRB2 binding adaptor protein, transmembrane)
- GFI1 (growth factor independent 1 transcriptional repressor)
- GOLGA8H (golgin A8 family member H)
- GOLGA8K (golgin A8 family member K)
- GOLGA8O (golgin A8 family member O)
- GOLGA8Q (golgin A8 family member Q)
- GOLGA8R (golgin A8 family member R)
- GOLGA8T (golgin A8 family member T)
- HACD4 (3-hydroxyacyl-CoA dehydratase 4)
- HELB (DNA helicase B)
- HNRNPH1 (heterogeneous nuclear ribonucleoprotein H1)
- HSH2D (hematopoietic SH2 domain containing)
- IKZF1 (IKAROS family zinc finger 1)
- INPP5D (inositol polyphosphate-5-phosphatase D)
- IRAK3 (interleukin 1 receptor associated kinase 3)
- ITGA4 (integrin subunit alpha 4)
- KMT2D (lysine methyltransferase 2D)
- LINGO3 (leucine rich repeat and Ig domain containing 3)
- LRRC37A (leucine rich repeat containing 37A)
- LRRC37A2 (leucine rich repeat containing 37 member A2)
- MACROH2A1 (macroH2A.1 histone)
- MIS18BP1 (MIS18 binding protein 1)
- MPHOSPH9 (M-phase phosphoprotein 9)
- MYB (MYB proto-oncogene, transcription factor)
- NCKAP1L (NCK associated protein 1 like)
- NFE2 (nuclear factor, erythroid 2)
- NKTR (natural killer cell triggering receptor)
- NPIPB5 (nuclear pore complex interacting protein family member B5)
- NPIPB8 (nuclear pore complex interacting protein family member B8)
- NPIPB9 (nuclear pore complex interacting protein family member B9)
- NUTM2G (NUT family member 2G)
- OGT (O-linked N-acetylglucosamine (GlcNAc) transferase)
- P2RX1 (purinergic receptor P2X 1)
- P2RY8 (P2Y receptor family member 8)
- PAN3 (poly(A) specific ribonuclease subunit PAN3)
- PARVG (parvin gamma)
- PHIP (PHIP subunit of CUL4-Ring ligase complex)
- PIKFYVE (phosphoinositide kinase, FYVE-type zinc finger containing)
- POLG2 (DNA polymerase gamma 2, accessory subunit)
- PPIP5K2 (diphosphoinositol pentakisphosphate kinase 2)
- PRSS57 (serine protease 57)
- RAB44 (RAB44, member RAS oncogene family)
- RASGRP2 (RAS guanyl releasing protein 2)
- RGS18 (regulator of G protein signaling 18)
- RPAP2 (RNA polymerase II associated protein 2)
- RSKR (ribosomal protein S6 kinase related)
- RUNX1 (RUNX family transcription factor 1)
- S100Z (S100 calcium binding protein Z)
- SLC22A16 (solute carrier family 22 member 16)
- SMG1 (SMG1 nonsense mediated mRNA decay associated PI3K related kinase)
- SPDYE1 (speedy/RINGO cell cycle regulator family member E1)
- SPDYE2 (speedy/RINGO cell cycle regulator family member E2)
- SPDYE21 (speedy/RINGO cell cycle regulator family member E21)
- SPDYE2B (speedy/RINGO cell cycle regulator family member E2B)
- SPDYE5 (speedy/RINGO cell cycle regulator family member E5)
- SPDYE6 (speedy/RINGO cell cycle regulator family member E6)
- SPDYE8 (speedy/RINGO cell cycle regulator family member E8)
- SPDYE9 (speedy/RINGO cell cycle regulator family member E9)
- SPN (sialophorin)
- TEC (tec protein tyrosine kinase)
- TEX52 (testis expressed 52)
- TSPAN32 (tetraspanin 32)
- TSSK4 (testis specific serine kinase 4)
- ZMYM6 (zinc finger MYM-type containing 6)
- ZNF169 (zinc finger protein 169)
- ZNF207 (zinc finger protein 207)
- ZNF808 (zinc finger protein 808)
- ZNF852 (zinc finger protein 852)

Set: MYB-AS1
